Organism: Homo sapiens
Source: DGIdb

Targets (14):
- ABO (ABO, alpha 1-3-N-acetylgalactosaminyltransferase and alpha 1-3-galactosyltransferase): PharmGKB
- AGTR1 (angiotensin II receptor type 1): PharmGKB
- CLASP1 (cytoplasmic linker associated protein 1): PharmGKB
- ETV6 (ETS variant transcription factor 6): PharmGKB
- GABRG2 (gamma-aminobutyric acid type A receptor subunit gamma2): PharmGKB
- KCNMA1 (potassium calcium-activated channel subfamily M alpha 1): PharmGKB
- MBOAT1 (membrane bound glycerophospholipid O-acyltransferase 1): PharmGKB
- MME (membrane metalloendopeptidase): PharmGKB
- NOS3 (nitric oxide synthase 3): PharmGKB
- PRKCQ (protein kinase C theta): PharmGKB
- PTGER3 (prostaglandin E receptor 3): PharmGKB
- RBFOX3 (RNA binding fox-1 homolog 3): PharmGKB
- SH2B1 (SH2B adaptor protein 1): PharmGKB
- XPNPEP2 (X-prolyl aminopeptidase 2): PharmGKB

Compound: Ace Inhibitors, Plain
